# decreased circulating isoleucine level

Organism: Rattus norvegicus
Source: Rat Genome Database, Mammalian Phenotype annotations

reduction in the amount per unit of blood of isoleucine, an essential branched-chain alpha-amino acid that is used in the biosynthesis of proteins and is important in hemoglobin synthesis and regulation of blood sugar and energy levels

Genes whose perturbation gives this phenotype (1):
- Bckdk (branched chain ketoacid dehydrogenase kinase): PMID:27472223

Identifier: MP:0030716
Synonyms: hypoisoleucinaemia; hypoisoleucinemia; reduced circulating isoleucine level
Parent terms: is a decreased circulating amino acid level; is a decreased isoleucine level; is a abnormal circulating isoleucine level
